ZNF792
Homo sapiens, miEAA, miRTarBase mature

microRNAs (11):
- hsa-miR-101-3p
- hsa-miR-1250-3p
- hsa-miR-1296-5p
- hsa-miR-153-5p
- hsa-miR-155-3p
- hsa-miR-3685
- hsa-miR-4668-3p
- hsa-miR-484
- hsa-miR-548c-3p
- hsa-miR-7-1-3p
- hsa-miR-877-3p
